Gene set: CEPDR(WBbt:0004937)
Species: Caenorhabditis elegans
Database: WormEnrichr library Anatomic Associations WormBase 2018
Set type: genes associated with an anatomical structure

Genes (36):
- nhr-67 (Nuclear hormone receptor family member nhr-67)
- tyra-3 (G-protein coupled receptors family 1 profile domain-containing protein)
- dat-1 (Sodium-dependent dopamine transporter)
- egl-43 (Zinc finger protein egl-43)
- ace-1 (Acetylcholinesterase 1)
- efhc-1 (DM10 domain-containing protein)
- srab-12 (Serpentine Receptor, class AB (class A-like))
- sin-3 (Paired amphipathic helix protein sin-3)
- fax-1 (Nuclear hormone receptor family member fax-1)
- nid-1 (Nidogen)
- vem-1 (Protein vem-1)
- pnc-1 (nicotinamidase)
- asic-1 (Degenerin-like protein asic-1)
- dop-2 (Dopamine receptor 2)
- ceh-10 (Homeobox protein ceh-10)
- flp-22 (SPSAKWMRF-amide 3)
- qdpr-1 (Dihydropteridine reductase)
- cle-1 (Collagen alpha-1(XVIII) chain;Endostatin domain-containing protein;Fibronectin type-III domain-containing protein)
- cat-2 (Biopterin-dependent aromatic amino acid hydroxylase family profile domain-containing protein;Tyrosine 3-monooxygenase)
- che-2 (WD_REPEATS_REGION domain-containing protein)
- tsp-17 (Tetraspanin-17)
- sulp-2 (STAS domain-containing protein)
- arrd-17 (Arrestin domain-containing protein 17)
- sng-1 (Synaptogyrin homolog 1)
- cat-1 (Major facilitator superfamily (MFS) profile domain-containing protein)
- hlh-13 (Helix-loop-helix protein 13)
- mapk-15 (Mitogen-activated protein kinase 15)
- tbb-4 (Tubulin beta-4 chain)
- bas-1 (Aromatic-L-amino-acid decarboxylase)
- tba-9 (Tubulin alpha chain)
- ptc-3 (Protein patched homolog 3)
- cat-4 (GTP cyclohydrolase 1)
- ceh-40 (Homeobox protein ceh-40)
- atat-2 (Alpha-tubulin N-acetyltransferase 2)
- unc-9 (Innexin;Innexin unc-9)
- octr-1 (G-protein coupled receptors family 1 profile domain-containing protein)
